increased extensor digitorum longus weight
Mus musculus, Mouse Genome Informatics, Mammalian Phenotype annotations of single-gene genotypes

increase in the weight of the penniform muscle of the lateral front part of the leg responsible for extension of the toes and dorsiflexion of the ankle

Identifier: MP:0009423
Synonyms: increased EDL weight
Parent terms: is a abnormal extensor digitorum longus weight

Genes whose perturbation gives this phenotype (1):
- Sgca (sarcoglycan, alpha (dystrophin-associated glycoprotein)): Sgca<tm1Kcam>/Sgca<tm1Kcam> PMID:9744877
